biotin transmembrane transporter activity
Bos taurus, Gene Ontology annotations

Enables the transfer of biotin from one side of a membrane to the other. Biotin is cis-tetrahydro-2-oxothieno(3,4-d)imidazoline-4-valeric acid; the (+) enantiomer is very widely distributed in cells and serves as a carrier in a number of enzymatic beta-carboxylation reactions.

Identifier: GO:0015225
Parent terms: is a monocarboxylic acid transmembrane transporter activity; is a vitamin transmembrane transporter activity; is a sulfur compound transmembrane transporter activity
Aspect: molecular function
Evidence codes: IEA electronic annotation; ISS sequence or structural similarity

Genes annotated directly (3):
- ABCG2 (ATP binding cassette subfamily G member 2): enables, ISS
- SLC27A1 (solute carrier family 27 member 1): enables, IEA
- SLC5A6 (solute carrier family 5 member 6): enables, IEA
